# histone acetyltransferase complex

Organism: Arabidopsis thaliana
Source: Gene Ontology annotations
Aspect: cellular component
Evidence codes: IBA biological aspect of ancestor; IDA direct assay; IEA electronic annotation; IPI physical interaction

A protein complex that possesses histone acetyltransferase activity.

Genes annotated directly (4):
- AT1G72270 (nucleolar pre-ribosomal-associated protein): part of, IDA PMID:27934869
- AT4G31270 (sequence-specific DNA binding transcription factor): part of, IDA PMID:27934869
- HAG1 (histone acetyltransferase of the GNAT family 1): part of, IPI with ADA2B, CBF1 PMID:11266554; IBA; IEA
- SUVH5 (SU(VAR)3-9 homolog 5): part of, IPI with SUVH5 PMID:21245167

Genes annotated directly: part of, IEA (4):
AT3G53860, AT1G05860, AT4G14385, AT2G31600

Genes annotated directly: part of, IBA (5):
HAC1, HAC4, HAC5, HAC12, HAC2

Further genes annotated to more specific terms (44):
WDR5a, WDR5b, AT4G29790, AT1G60700, AT1G26470, AT4G33890, AT4G31440, EER4, TAF12, AT2G47210, AT2G24530, AT5G04670, AT3G24880, AT5G58575, SGF29a, SGF29b, ARP4, ING2, HAM2, UBP22, AT1G72390, emb1967, AT4G37280, AT1G75530, AT2G14850,
TAFII15, TAF6B, AT5G22450, AT4G36080, TAFII21, GAS41, AT1G16690, AT1G79020, AT5G67410, TAF5, AT3G24870, HAM1, AT2G17930, AT4G32620, AT2G44430, AT1G02740, TAF14, TAFII59, AT3G27100

Identifier: GO:0000123
Synonyms: histone acetylase complex
Parent terms: is a protein acetyltransferase complex; part of chromatin
Child terms with annotated genes: SAGA-type complex (22); H4 histone acetyltransferase complex (26)
